ABalpaaap
Caenorhabditis elegans, Alliance of Genome Resources curated wild-type expression

embryonic cell

Identifier: WBbt:0005850
Parent terms: is a embryonic cell

Genes expressed here (5):
- egl-18 (Putative transcription factor egl-18): (Nematoda Life Stage, in situ reporter) PMID:11532911
- elt-6 (Transcription factor elt-6): (Nematoda Life Stage, in situ reporter) PMID:11532911
- hlh-2 (Helix-loop-helix protein hlh-2): (Nematoda Life Stage, immunohistochemistry) PMID:9187144
- pes-1 (Forkhead box protein pes-1): (Nematoda Life Stage, in situ reporter) PMID:8162851
- pha-4 (Defective pharyngeal development protein 4): (Nematoda Life Stage, in situ reporter) PMID:18587405
